# dna polymerase iii complex

Organism: Homo sapiens
Source: Harmonizome dataset COMPARTMENTS Curated Protein Localization Evidence Scores
Set type: cellular component
Association: protein-cellular component associations by integrating evidence from manual literature curation
Measurement: association by literature curation

The DNA polymerase III holoenzyme is a complex that contains 10 different types of subunits. These subunits are organized into 3 functionally essential sub-assemblies: the pol III core, the beta sliding clamp processivity factor and the clamp-loading complex. The pol III core carries out the polymerase and the 3'-5' exonuclease proofreading activities. The polymerase is tethered to the template via the sliding clamp processivity factor. The clamp-loading complex assembles the beta processivity factor onto the primer template and plays a central role in the organization and communication at the replication fork. (Gene Ontology, GO_0009360)

Genes (1):
CRCP
